guanosine deoxyribonucleotides de novo biosynthesis
Homo sapiens, Harmonizome dataset HumanCyc Pathways

Link: http://humancyc.org/HUMAN/NEW-IMAGE?type=PATHWAY&object=PWY-7226
Set type: pathway
Association: protein-pathway associations from curated pathways
Measurement: association by literature curation

Genes (9):
- RRM2B (ribonucleotide reductase regulatory TP53 inducible subunit M2B)
- NME6 (NME/NM23 nucleoside diphosphate kinase 6)
- NME4 (NME/NM23 nucleoside diphosphate kinase 4)
- NME5 (NME/NM23 family member 5)
- NME7 (NME/NM23 family member 7)
- NME1 (NME/NM23 nucleoside diphosphate kinase 1)
- RRM2 (ribonucleotide reductase regulatory subunit M2)
- RRM1 (ribonucleotide reductase catalytic subunit M1)
- NME3 (NME/NM23 nucleoside diphosphate kinase 3)
